Organism: Mus musculus
Source: Alliance of Genome Resources curated wild-type expression (part 4 of 4)
Aspect: anatomical structure
Further genes annotated only to more specific terms: 650

Genes expressed here, continued:
- Cryge: (TS19, RNA in situ) PMID:16602821
- Chac1: (TS15, RNA in situ) PMID:22445366
- Dag1: (TS17, immunohistochemistry) PMID:17676646; (TS15, immunohistochemistry) PMID:17676646; 1 more
- Smim11: (TS17, RNA in situ) PMID:12466854
- Urb1: (TS17, RNA in situ) PMID:12466854
- Hbb-bs: (TS19, RNA in situ) PMID:16602821
- Nsf: (TS19, RNA in situ) PMID:16602821; (TS19, RNA in situ) PMID:8013662
- Pcdhb7 (protocadherin beta 7): (TS17, RT-PCR) PMID:18279309
- Atf7ip: (TS19, RNA in situ) PMID:10777215
- Smad6: (TS19, RNA in situ) PMID:16602821
- Atg7: (TS19, RNA in situ) PMID:16602821
- Arid3c (AT-rich interaction domain 3C): (TS17, RNA in situ) PMID:39479525
- Ctsc: (TS19, RNA in situ) PMID:16602821
- Hoxa6: (TS17, RNA in situ) PMID:15618518
- Usp25: (TS17, RNA in situ) PMID:12466854
- Jun: (TS19, immunohistochemistry) PMID:10230788
- Ophn1: (TS19, RNA in situ) PMID:16602821
- Vcam1 (vascular cell adhesion molecule 1): (TS19, RNA in situ) PMID:16602821
- Donson: (TS17, RNA in situ) PMID:12466854
- Trp53inp2: (TS17, RNA in situ) PMID:17238154; (TS19, RNA in situ) PMID:17238154
- Drosha: (TS19, RNA in situ) PMID:16602821
- Tgfbi: (TS19, RNA in situ) PMID:16602821
- Atrx: (TS19, RNA in situ) PMID:7874112
- Diras1: (TS19, RNA in situ) PMID:16602821
- Abcb8: (TS19, RNA in situ) PMID:16602821
- Grm1: (TS19, RNA in situ) PMID:16602821
- Col9a3: (TS19, RNA in situ) PMID:16602821
- Atg4b: (TS19, RNA in situ) PMID:16602821
- Rrp8: (TS19, RNA in situ) PMID:16602821
- Cbfa2t2: (TS17, RNA in situ) PMID:19618476
- Map3k5: (TS19, RNA in situ) PMID:16602821
- Klf7: (TS17, RNA in situ) PMID:15618518; (TS17, RNA in situ) PMID:14729953
- E2f8: (TS19, RNA in situ) PMID:16602821
- Dmbx1: (TS19, RNA in situ) PMID:16602821
- Thnsl1: (TS19, RNA in situ) PMID:16602821
- Dgcr2: (TS19, RNA in situ) PMID:16602821
- 2410002F23Rik: (TS19, RNA in situ) PMID:16602821
- Bace2: (TS17, RNA in situ) PMID:12466854
- Hoxa4: (TS19, RNA in situ) PMID:2889208; (TS17, RNA in situ) PMID:19833123; 1 more
- Zfp521: (TS19, RNA in situ) PMID:16602821
- Pla2g4c: (TS19, RNA in situ) PMID:16602821
- Cyfip1: (TS19, immunohistochemistry) PMID:39640588
- H2bc4 (H2B clustered histone 4): (TS17, RNA in situ) PMID:12466854
- Kirrel3: (TS18, RNA in situ) PMID:16874800
- Pcdhb5: (TS17, RT-PCR) PMID:18279309
- Pitpnm2: (TS19, RNA in situ) PMID:16602821
- Elk4: (TS19, RNA in situ) PMID:16602821
- Trim35: (TS17, RNA in situ) PMID:15618518
- Ssbp2 (single-stranded DNA binding protein 2): (TS19, immunohistochemistry) PMID:26965372; (TS15, RNA in situ) PMID:26965372; 2 more
- Hacd4: (TS19, RNA in situ) PMID:16602821
- Cryzl1: (TS17, RNA in situ) PMID:12466854
- Isl2: (TS15, RNA in situ) PMID:24146773; (TS17, immunohistochemistry) PMID:26965372; 11 more
- Ltn1 (listerin E3 ubiquitin protein ligase 1): (TS17, RNA in situ) PMID:12466854
- Fbxo38: (TS19, RNA in situ) PMID:16602821; (TS17, RNA in situ) PMID:14729953
- Stx1a: (TS17, western) PMID:10398046
- Ap2b1: (TS19, RNA in situ) PMID:16602821
- Cldn5: (TS19, RNA in situ) PMID:16602821
- Ceacam1: (TS19, RNA in situ) PMID:16602821
- Slc2a5: (TS19, RNA in situ) PMID:16602821
- Tfap2a (transcription factor AP-2, alpha): (TS15, immunohistochemistry) PMID:15148302; (TS19, RNA in situ) PMID:1989904; 4 more
- Col9a2 (collagen, type IX, alpha 2): (TS19, RNA in situ) PMID:16602821
- Bmp5 (bone morphogenetic protein 5): (TS19, RNA in situ) PMID:16602821
- Lrrc3: (TS17, RNA in situ) PMID:12466854
- B3galt5: (TS17, RNA in situ) PMID:12466854
- Fgr: (TS17, immunohistochemistry)
- Cdh6: (TS12, RNA in situ) PMID:9126293; (TS12, RNA in situ) PMID:18234175; 1 more
- Sox1: (TS16, immunohistochemistry) PMID:9550729
- Msi1: (TS17, immunohistochemistry) PMID:11588182
- Grm4: (TS19, RNA in situ) PMID:16602821
- Bmpr1b: (TS19, RNA in situ) PMID:16602821
- Prdm8: (TS17, RNA in situ) PMID:19050759; (TS19, RNA in situ) PMID:19050759; 1 more
- Lrrn3: (TS19, RNA in situ) PMID:16602821; (TS17, RNA in situ) PMID:18848646
- Gsn: (TS19, RNA in situ) PMID:16602821
- Dscam: (TS19, western) PMID:18585357; (TS17, RNA in situ) PMID:12466854; 2 more
- Epb41l3: (TS19, RNA in situ) PMID:16602821
- Cacng6: (TS19, RNA in situ) PMID:16602821
- Arl6ip1: (TS19, RNA in situ) PMID:16602821
- Agbl1 (ATP/GTP binding protein-like 1): (TS19, RNA in situ) PMID:16602821
- Hoxb9: (TS17, RNA in situ) PMID:2567250; (TS18, RNA in situ) PMID:1688181; 3 more
- Phf3: (TS19, RNA in situ) PMID:16602821
- Yes1: (TS17, immunohistochemistry)
- Prph: (TS19, immunohistochemistry) PMID:40276653; (TS17, immunohistochemistry) PMID:40276653
- Slc16a6: (TS19, RNA in situ) PMID:16602821
- Dpf2: (TS19, RNA in situ) PMID:16602821
- Dynll1 (dynein light chain LC8-type 1): (TS19, RNA in situ) PMID:16602821
- Nomo1: (TS19, RNA in situ) PMID:16602821
- Gad2: (TS18, immunohistochemistry) PMID:23044470; (TS19, RNA in situ) PMID:10931484; 1 more
- Acadm (acyl-Coenzyme A dehydrogenase, medium chain): (TS19, RNA in situ) PMID:16602821
- Dlg4: (TS19, RNA in situ) PMID:16602821
- Prkar1b: (TS19, RNA in situ) PMID:16602821
- Id3: (TS15, RNA in situ) PMID:24146773; (TS17, RNA in situ) PMID:24146773; 1 more
- Drgx: (TS18, RT-PCR) PMID:24214975
- Ms4a1 (membrane-spanning 4-domains, subfamily A, member 1): (TS19, RNA in situ) PMID:16602821
- Cab39l: (TS19, RNA in situ) PMID:16602821
- Mrps16: (TS19, RNA in situ) PMID:16602821
- Hprt1: (TS19, RNA in situ) PMID:16602821
- Pard6a: (TS19, immunohistochemistry) PMID:18367611
- Ctsl: (TS19, RNA in situ) PMID:16602821
- Cyp19a1: (TS19, RNA in situ) PMID:16602821
- Nkx2-9: (TS19, knock-in reporter) PMID:17079460; (TS15, RNA in situ) PMID:18003640; 1 more
- Isl1: (TS19, knock-in reporter) PMID:23906961; (TS17, knock-in reporter) PMID:23906961; 44 more
- Sox2: (TS19, immunohistochemistry) PMID:29432416; (TS19, immunohistochemistry) PMID:20646169; 7 more
- Ndfip2: (TS16, knock-in reporter) PMID:30893602; (TS17, RNA in situ) PMID:30893602; 4 more
- Ube2o: (TS17, RNA in situ) PMID:19026994
- Lrfn1: (TS17, RNA in situ) PMID:18848646
- Acvr1: (TS19, RNA in situ) PMID:16602821
- Gad1: (TS18, immunohistochemistry) PMID:23044470; (TS19, RNA in situ) PMID:10931484; 1 more
- Sparcl1: (TS19, RNA in situ) PMID:16602821
- Dlg3: (TS19, RNA in situ) PMID:16602821
- Klc1: (TS19, RNA in situ) PMID:16602821
- Mir218-1 (microRNA 218-1): (TS19, RNA in situ) PMID:30578296; (TS17, RNA in situ) PMID:30578296
- Mki67: (TS18, immunohistochemistry) PMID:19433083; (TS19, RNA in situ) PMID:9196061; 6 more
- Tgfb2: (TS17, RNA in situ) PMID:1373953; (TS19, RNA in situ) PMID:16602821
- Chn1: (TS19, RNA in situ) PMID:16602821
- Lrrc24: (TS17, RNA in situ) PMID:18848646
- Extl3: (TS19, RNA in situ) PMID:14618397
- Ywhah: (TS19, RNA in situ) PMID:16602821
- Ackr3 (atypical chemokine receptor 3): (TS19, RNA in situ) PMID:16602821
- Sirt7: (TS19, RNA in situ) PMID:16602821
- Tceanc2: (TS19, RNA in situ) PMID:16602821
- Angpt2: (TS19, RNA in situ) PMID:16602821; (TS19, RT-PCR) PMID:19164599
- Prdm12: (TS15, RNA in situ) PMID:19050759; (TS17, RNA in situ) PMID:19050759
- Trabd2b: (TS19, RNA in situ) PMID:25354456
- Slitrk2: (TS19, RNA in situ) PMID:16602821; (TS19, RNA in situ) PMID:14550773
- Heyl: (TS19, RNA in situ) PMID:24146773; (TS15, RNA in situ) PMID:24146773; 1 more
- Caml: (TS19, RNA in situ) PMID:16602821
- St8sia2: (TS16, RNA in situ) PMID:9499389; (TS19, RNA in situ) PMID:16602821; 2 more
- Cdk4: (TS19, RNA in situ) PMID:16602821
- Mest: (TS15, RNA in situ)
- Mafb: (TS17, RNA in situ) PMID:15618518; (TS19, RT-PCR) PMID:19164599
- Pfkl: (TS17, RNA in situ) PMID:12466854
- Lrrc47: (TS19, RNA in situ) PMID:16602821
- Umodl1: (TS17, RNA in situ) PMID:12466854
- Dtx4: (TS19, RNA in situ) PMID:16602821
- Bnip3l: (TS19, RNA in situ) PMID:16602821
- Mtmr7: (TS19, RNA in situ) PMID:16602821
- Tspo: (TS19, RNA in situ) PMID:16602821
- Pdxk: (TS17, RNA in situ) PMID:12466854
- Arpc1a (actin related protein 2/3 complex, subunit 1A): (TS19, RNA in situ) PMID:16602821
- Cdk5: (TS19, immunohistochemistry) PMID:17492640; (TS19, RNA in situ) PMID:16602821
- Zfp24: (TS15, RNA in situ) PMID:18096443; (TS13, RNA in situ) PMID:18096443; 2 more
- Scube3 (signal peptide, CUB domain, EGF-like 3): (TS13, RNA in situ) PMID:17258941
- Cep120: (TS19, RNA in situ) PMID:16602821
- Ssbp4: (TS15, RNA in situ) PMID:26965372
- Crim1: (TS19, RNA in situ) PMID:10642437; (TS19, RNA in situ) PMID:16602821; 1 more
- Hddc3 (HD domain containing 3): (TS19, RNA in situ) PMID:16602821
- Hoxb8 (homeobox B8): (TS18, RNA in situ) PMID:15618518; (TS16, RNA in situ) PMID:15618518; 3 more
- Tfap2b: (TS19, RNA in situ) PMID:16602821; (TS16, RNA in situ) PMID:15618518; 1 more
- Ephb2: (TS19, RNA in situ) PMID:16602821; (TS17, immunohistochemistry) PMID:24056079
- Plagl1: (TS17, RNA in situ) PMID:16193498; (TS19, RNA in situ) PMID:16602821; 1 more
- Ndrg2 (N-myc downstream regulated gene 2): (TS19, RNA in situ) PMID:22143493
- Abcb6 (ATP-binding cassette, sub-family B member 6): (TS19, RNA in situ) PMID:16602821
- Acvr1b: (TS19, RNA in situ) PMID:16602821
- Gpx2: (TS19, RNA in situ) PMID:21323725; (TS17, RNA in situ) PMID:21323725
- Setdb1 (SET domain, bifurcated 1): (TS19, RNA in situ) PMID:16602821
- Fgf1: (TS19, RNA in situ) PMID:16602821
- Pik3cd: (TS19, RT-PCR) PMID:18367611
- Mir153 (microRNA 153): (TS15, RNA in situ) PMID:26212661; (TS17, RNA in situ) PMID:26212661
- Tacc1: (TS14, immunohistochemistry) PMID:16496324
- Lrrc4c: (TS17, RNA in situ) PMID:18848646
- Wnt3a (WNT family member 3A): (TS14, RNA in situ) PMID:8275860; (TS19, RNA in situ) PMID:16602821; 3 more
- Fancc: (TS18, RNA in situ) PMID:8789444
- Hoxb3os (homeobox B3 and homeobox B2, opposite strand): (TS14, RNA in situ) PMID:20515659; (TS13, RNA in situ) PMID:20515659
- Epb41l2: (TS19, RNA in situ) PMID:16602821
- Larp1: (TS17, RNA in situ) PMID:10878606
- Prdx5 (peroxiredoxin 5): (TS17, immunohistochemistry) PMID:25975898; (TS19, immunohistochemistry) PMID:25975898
- Chrna7: (TS19, RNA in situ) PMID:16602821
- Mrpl15: (TS19, RNA in situ) PMID:16602821
- Wfdc2: (TS19, RNA in situ) PMID:16602821
- D130043K22Rik: (TS17, RNA in situ) PMID:19026994
- Nbr1: (TS19, RNA in situ) PMID:16602821
- Adam17: (TS19, RNA in situ) PMID:36476876
- Ttr: (TS19, RNA in situ) PMID:16602821
- Skor1: (TS19, RNA in situ) PMID:24146773; (TS17, RNA in situ) PMID:24146773
- Or8b39: (TS19, RNA in situ) PMID:16602821
- Patz1: (TS15, RNA in situ) PMID:22886576
- Msx2: (TS15, RNA in situ) PMID:24146773; (TS19, RNA in situ); 1 more
- Dtna: (TS19, RNA in situ) PMID:16602821
- Tgfbr2: (TS19, immunohistochemistry) PMID:9879710
- Mir218-2: (TS19, RNA in situ) PMID:30578296; (TS17, RNA in situ) PMID:30578296
- Gsx1: (TS17, RNA in situ) PMID:15618518
- Dpf1: (TS19, RNA in situ) PMID:16602821
- Plp1: (TS17, RNA in situ) PMID:9763477; (TS17, RNA in situ) PMID:32353175
- Cables1: (TS19, RNA in situ) PMID:16602821
- Uncx: (TS19, RNA in situ) PMID:16602821; (TS16, RNA in situ) PMID:9286595
- Pgrmc1: (TS18, RNA in situ) PMID:12210140; (TS16, RNA in situ) PMID:12210140
- Cyp4v3: (TS19, RNA in situ) PMID:16602821
- Dusp2: (TS19, RNA in situ) PMID:16602821
- Calm1: (TS19, RNA in situ) PMID:16602821
- Acvr2b (activin receptor IIB): (TS19, RNA in situ) PMID:16602821
- Adra2c: (TS19, RNA in situ) PMID:16602821
- Rbfox3: (TS17, immunohistochemistry) PMID:1483388; (TS19, RNA in situ) PMID:16602821
- Grhl3: (TS15, RT-PCR) PMID:17720888; (TS15, RNA in situ) PMID:17720888; 2 more
- Atic: (TS19, RNA in situ) PMID:16602821
- Casr: (TS19, RNA in situ) PMID:16602821
- Sec24c: (TS17, RNA in situ) PMID:19026994
- Irx6: (TS17, RNA in situ) PMID:15618518
- Tsc1: (TS19, RNA in situ) PMID:16602821
- Hsf2bp: (TS17, RNA in situ) PMID:12466854
- Rora: (TS19, RNA in situ) PMID:16602821
- Naip1: (TS19, RNA in situ) PMID:11930148
- Cntn4: (TS19, RNA in situ) PMID:16602821
- Kif17: (TS19, RNA in situ) PMID:16602821
- Acvrl1: (TS19, RNA in situ) PMID:16602821
- Mir431: (TS19, RNA in situ) PMID:16566924
- Atp9a: (TS19, RNA in situ) PMID:16602821
- Cdkn2d: (TS19, RNA in situ) PMID:16602821
- F2rl3: (TS19, RNA in situ) PMID:16602821
- Fbxl5: (TS19, RNA in situ) PMID:16602821
- C130051G18Rik: (TS19, RNA in situ) PMID:16602821
- Pou4f2: (TS19, RNA in situ) PMID:24146773; (TS15, RNA in situ) PMID:24146773; 1 more
- Cort: (TS19, RNA in situ) PMID:16602821
- Mlxip: (TS17, RNA in situ) PMID:19026994
- Mis18a: (TS17, RNA in situ) PMID:12466854
- Gpi1: (TS15, RNA in situ) PMID:18537943; (TS17, RNA in situ) PMID:18537943; 1 more
- Sall2: (TS17, RNA in situ) PMID:15618518; (TS19, RNA in situ) PMID:12482961; 1 more
- Nrdc: (TS17, RNA in situ) PMID:9479496
- Crebbp: (TS17, western) PMID:15340071
- Crxos: (TS19, RNA in situ) PMID:16602821
- Pcp4 (Purkinje cell protein 4): (TS17, RNA in situ) PMID:12466854; (TS19, RNA in situ) PMID:16602821
- Igf2bp2: (TS19, immunohistochemistry) PMID:27385015
- Kcnab2: (TS19, RNA in situ) PMID:16602821
- Gdf11: (TS19, RNA in situ) PMID:10075854; (TS17, RNA in situ) PMID:10075854
- Arhgef7 (Rho guanine nucleotide exchange factor): (TS19, RNA in situ) PMID:16602821; (TS17, immunohistochemistry) PMID:37172092; 1 more
- St18: (TS15, RNA in situ) PMID:24214099
- En1: (TS19, immunohistochemistry) PMID:9315901; (TS17, RNA in situ) PMID:10518499; 15 more
- Ppm1n: (TS19, RNA in situ) PMID:16602821
- Kif18a: (TS19, RNA in situ) PMID:16602821
- Nefm: (TS19, immunohistochemistry) PMID:16510500; (TS19, immunohistochemistry) PMID:27385015; 6 more
- Flt3l: (TS19, RNA in situ) PMID:16602821
- Dppa3: (TS19, RNA in situ) PMID:16602821
- Eif4ebp1: (TS19, RNA in situ) PMID:16602821
- Ebf1: (TS19, RNA in situ) PMID:24146773; (TS17, RNA in situ) PMID:24146773
- Tspear (thrombospondin type laminin G domain and EAR repeats): (TS17, RNA in situ) PMID:12466854
- Il10rb: (TS17, RNA in situ) PMID:12466854
- Xpo4: (TS19, RNA in situ) PMID:16602821
- Snx5: (TS19, RNA in situ) PMID:16602821
- Six1: (TS15, RNA in situ) PMID:24146773; (TS17, RNA in situ) PMID:24146773; 1 more
- Pde1c: (TS19, RNA in situ) PMID:16602821
- Nup50: (TS19, RNA in situ) PMID:16602821
- Dynlrb1: (TS19, RNA in situ) PMID:16602821
- Kiz: (TS19, RNA in situ) PMID:16602821
- Pou3f4: (TS17, RNA in situ) PMID:15618518; (TS17, RNA in situ) PMID:24146773; 3 more
- Itm2b: (TS19, RNA in situ) PMID:16602821
- Ssbp3 (single-stranded DNA binding protein 3): (TS19, immunohistochemistry) PMID:26965372; (TS15, immunohistochemistry) PMID:26965372; 2 more
- Rab23: (TS19, RNA in situ) PMID:16602821
- Ecel1: (TS19, RNA in situ) PMID:16602821
- Irx2: (TS17, RNA in situ) PMID:10704856; (TS15, RNA in situ) PMID:10704856
- Cxcr5 (C-X-C motif chemokine receptor 5): (TS19, RNA in situ) PMID:16602821
- Elmo2: (TS19, RNA in situ) PMID:16602821
- mt-Nd5: (TS19, RNA in situ) PMID:16602821
- Gemin2: (TS19, RNA in situ) PMID:16602821
- Fmr1: (TS19, RNA in situ) PMID:16602821
- Bmpr1a: (TS19, RNA in situ) PMID:16602821
- Drd4: (TS19, RNA in situ) PMID:16602821
- Mylk: (TS19, RNA in situ) PMID:16602821
- Elavl2: (TS19, RNA in situ) PMID:16602821; (TS19, RNA in situ) PMID:24146773; 2 more
- Id1: (TS15, RNA in situ) PMID:1426618; (TS17, RNA in situ) PMID:15618518; 2 more
- Hif1a: (TS19, RNA in situ) PMID:16602821; (TS15, RNA in situ) PMID:9545558
- Hacd3: (TS19, RNA in situ) PMID:16602821
- Cbx5 (chromobox 5): (TS19, RNA in situ) PMID:16602821
- Slc5a3: (TS17, RNA in situ) PMID:12466854
- Apoe: (TS19, RNA in situ) PMID:16602821
- Dlg2: (TS19, RNA in situ) PMID:16602821
- Api5: (TS19, RNA in situ) PMID:16602821
- Gpr183: (TS19, RNA in situ) PMID:16602821
- Eif2b5: (TS19, RNA in situ) PMID:16602821
- Top2b: (TS19, RNA in situ) PMID:16602821
- Bach1: (TS17, RNA in situ) PMID:12466854
- Cdh5: (TS19, RNA in situ) PMID:16602821
- Nuak2: (TS15, RNA in situ) PMID:16715502
- Nae1: (TS19, RNA in situ) PMID:16602821
- Lhx3: (TS15, RNA in situ) PMID:7708713; (TS16, immunohistochemistry) PMID:27568519; 9 more
- Chrna3: (TS19, RNA in situ) PMID:16602821
- Celf2: (TS19, RNA in situ) PMID:16602821
- Ephb6: (TS19, RNA in situ) PMID:16602821
- Cln5: (TS19, RNA in situ) PMID:16602821
- Limch1: (TS19, RNA in situ) PMID:16602821
- Or1e21: (TS19, RNA in situ) PMID:16602821
- Slc6a4: (TS19, RNA in situ) PMID:16602821
- Pkd2: (TS19, RNA in situ) PMID:16602821
- Eva1c: (TS17, immunohistochemistry) PMID:24040182; (TS17, RNA in situ) PMID:12466854
- Eaf2: (TS18, RNA in situ) PMID:14517999; (TS16, RNA in situ) PMID:14517999
- Klk1b4: (TS19, RNA in situ) PMID:16602821
- Notch4: (TS19, RNA in situ) PMID:16602821
- Nell2: (TS17, RNA in situ) PMID:26586761; (TS15, RNA in situ) PMID:26586761; 1 more
- Actl6a: (TS19, RNA in situ) PMID:16602821
- Pla2r1: (TS19, RNA in situ) PMID:16602821
- Txn2: (TS17, immunohistochemistry) PMID:25975898; (TS19, immunohistochemistry) PMID:25975898
- Adgrl1: (TS19, RNA in situ) PMID:16602821
- Cdh15: (TS19, RNA in situ) PMID:16602821
- Igf1: (TS19, RNA in situ) PMID:16602821
- Napb: (TS19, RNA in situ) PMID:8013662
- Maged1: (TS16, western) PMID:12204258
- Clcn2 (chloride channel, voltage-sensitive 2): (TS19, RNA in situ) PMID:16602821
- Spag9: (TS19, RNA in situ) PMID:16602821
- Cemip: (TS19, RNA in situ) PMID:16602821
- Ctbp1: (TS17, RNA in situ) PMID:10567582
- Sox13: (TS18, RNA in situ) PMID:15618518; (TS17, RNA in situ) PMID:15618518
- Derl3: (TS18, knock-in reporter) PMID:11422294; (TS19, RNA in situ) PMID:11422294; 1 more
- Cplx1 (complexin 1): (TS19, RNA in situ) PMID:16602821
- Ptpn5: (TS19, RNA in situ) PMID:16602821
- Hnrnpab: (TS17, RNA in situ) PMID:24146773; (TS19, RNA in situ) PMID:24146773; 1 more
- Tfap2e: (TS15, RNA in situ) PMID:15305293; (TS17, RNA in situ) PMID:14572467; 1 more
- Hhip: (TS17, RNA in situ) PMID:10050855
- Fam131a: (TS19, RNA in situ) PMID:16602821
- Cyp27a1: (TS19, RNA in situ) PMID:16602821
- Srrm1 (serine/arginine repetitive matrix 1): (TS19, RNA in situ) PMID:16602821
- Mnx1: (TS15, immunohistochemistry) PMID:27161150; (TS15, immunohistochemistry) PMID:25943695; 8 more
- Foxj2: (TS19, RNA in situ) PMID:16602821
- Btg4: (TS19, RNA in situ) PMID:16602821
- Mir219a-1: (TS15, RNA in situ) PMID:26212661; (TS15, RNA in situ) PMID:16369549; 1 more
- Ehhadh: (TS19, RNA in situ) PMID:16602821
- Pafah1b3: (TS19, RNA in situ) PMID:16602821
- Pcdhb9: (TS17, RT-PCR) PMID:18279309
- Numb: (TS19, RNA in situ) PMID:16602821
- Kctd13: (TS19, RNA in situ) PMID:16602821
- Crabp1: (TS17, RNA in situ) PMID:8563020; (TS17, RNA in situ) PMID:7780180; 4 more
- Rian: (TS17, RNA in situ) PMID:21305344; (TS19, RNA in situ) PMID:21305344; 1 more
- Atg5: (TS19, RNA in situ) PMID:16602821
- Kif5a (kinesin family member 5A): (TS19, RNA in situ) PMID:16602821
- Prkcb (protein kinase C, beta): (TS19, RNA in situ) PMID:16602821
- Artn: (TS19, RNA in situ) PMID:16602821
- Adamts5: (TS17, RNA in situ) PMID:12466854
- Arl13b: (TS17, immunohistochemistry) PMID:22179047; (TS17, immunohistochemistry) PMID:20067783; 2 more
- Glce: (TS19, RNA in situ) PMID:16602821
- Cybrd1: (TS19, RNA in situ) PMID:16602821
- Sox9: (TS14, immunohistochemistry) PMID:15148302; (TS19, RNA in situ) PMID:16602821; 6 more
- Adam11: (TS19, RNA in situ) PMID:16602821
- Pcdhb3 (protocadherin beta 3): (TS17, RT-PCR) PMID:18279309
- Brd2: (TS19, RNA in situ) PMID:15063089
- Irx1: (TS13, RNA in situ) PMID:9486539
- Acp1: (TS19, RNA in situ) PMID:16602821
- Ppp1r9b: (TS19, RNA in situ) PMID:16602821
- Snrk (SNF related kinase): (TS19, RNA in situ) PMID:16602821
- Nrtn: (TS19, RNA in situ) PMID:16602821
- Mir9-3: (TS17, RNA in situ) PMID:16369549
- Chrm3: (TS19, RNA in situ) PMID:16602821
- Phf21b: (TS17, RNA in situ) PMID:15618518; (TS18, RNA in situ) PMID:15618518
- Gfap: (TS16, immunohistochemistry) PMID:19760599; (TS19, RNA in situ) PMID:16602821
- Gsc2: (TS19, RNA in situ) PMID:16602821
- Shh: (TS14, RNA in situ) PMID:9636069; (TS19, RNA in situ) PMID:8575293; 17 more
- Ptprk (protein tyrosine phosphatase receptor type K): (TS19, RNA in situ) PMID:16602821
- Crip2: (TS17, RNA in situ) PMID:15618518
- Bcl6: (TS19, RNA in situ) PMID:16602821
- Adh4: (TS19, RT-PCR) PMID:11747070
- Neurod1: (TS19, RNA in situ) PMID:7754368; (TS17, RNA in situ) PMID:7754368
- Eif3e: (TS17, immunohistochemistry) PMID:9260927; (TS19, immunohistochemistry) PMID:9260927
- Fgfr3: (TS19, RNA in situ) PMID:16602821; (TS15, RNA in situ) PMID:8432397
- Lrfn3: (TS17, RNA in situ) PMID:18848646
- Pbx3: (TS17, RNA in situ) PMID:18691704; (TS19, RNA in situ) PMID:18691704
- Rnf130: (TS19, RNA in situ) PMID:16602821
- Bmpr2: (TS19, RNA in situ) PMID:16602821
- Eya2: (TS17, RNA in situ) PMID:24146773; (TS19, RNA in situ) PMID:9006082; 1 more
- Ext2: (TS19, RNA in situ) PMID:16602821
- Magel2: (TS17, RNA in situ) PMID:10915770
- Dhx58: (TS19, RNA in situ) PMID:16602821
- Grm8: (TS19, RNA in situ) PMID:16602821
- Nkx1-2: (TS18, RNA in situ) PMID:7669696; (TS17, RNA in situ) PMID:30201686; 1 more
- Pdyn: (TS19, RNA in situ) PMID:16602821
- Esrra: (TS17, RNA in situ) PMID:9256346
- Scube2: (TS19, RNA in situ) PMID:21822616; (TS12, RNA in situ) PMID:11287194; 3 more
- Rwdd2b: (TS17, RNA in situ) PMID:12466854
- Syp: (TS19, RNA in situ) PMID:16602821
- Gnb1: (TS14, knock-in reporter) PMID:20186915; (TS17, knock-in reporter) PMID:20186915
- 4930507D05Rik: (TS19, RNA in situ) PMID:16602821
- Rarb: (TS18, RNA in situ) PMID:15618518; (TS17, RNA in situ) PMID:15618518; 6 more
- Cmklr1: (TS19, RNA in situ) PMID:16602821
- Ntsr1: (TS19, RNA in situ) PMID:16602821
- Drd3: (TS19, RNA in situ) PMID:16602821; (TS19, RNA in situ) PMID:8601467
- Pign: (TS19, RNA in situ) PMID:16602821
- Igfbp5: (TS19, RNA in situ) PMID:16602821
- Ess2: (TS19, RNA in situ) PMID:16602821
- Gas1: (TS16, RNA in situ) PMID:11231094; (TS12, RNA in situ) PMID:11231094; 5 more
- Numbl: (TS19, RNA in situ) PMID:16602821
- Stom: (TS19, RNA in situ) PMID:10383825
- Srsf1: (TS19, RNA in situ) PMID:16602821
- Lztr1: (TS11, RNA in situ) PMID:14613977
- Septin3: (TS19, RNA in situ) PMID:16602821
- Dll1: (TS17, RNA in situ) PMID:7490078; (TS17, RNA in situ) PMID:34698766; 5 more
- Rdh5: (TS19, RT-PCR) PMID:11747070; (TS18, RNA in situ) PMID:9539749
- Chrm5: (TS19, RNA in situ) PMID:16602821
- Ripply3: (TS17, RNA in situ) PMID:12466854
- Cck: (TS19, RNA in situ) PMID:16602821
- Ppm1l: (TS19, knock-in reporter) PMID:27680501; (TS17, knock-in reporter) PMID:27680501; 1 more
- Panx1: (TS19, RNA in situ) PMID:26453396
- Robo3: (TS16, immunohistochemistry) PMID:30697732; (TS19, RT-PCR) PMID:30843071; 25 more
- Slc30a10: (TS19, RNA in situ) PMID:16602821
- Sdcbp: (TS19, RNA in situ) PMID:16602821
- Enc1: (TS19, RNA in situ) PMID:16602821
- Wwox: (TS17, immunohistochemistry) PMID:15026124
- Luc7l3: (TS19, RNA in situ) PMID:16602821
- Ctnnb1: (TS19, western) PMID:12798297
- Prkcd: (TS19, RNA in situ) PMID:16602821
- Cenpu: (TS15, RNA in situ) PMID:23724000
- Prune1: (TS19, RNA in situ) PMID:16602821
- Adra2a: (TS19, RNA in situ) PMID:16602821
- Jag1: (TS19, RNA in situ) PMID:16602821; (TS17, RNA in situ) PMID:16410827; 1 more
- Lrrc4: (TS19, RNA in situ) PMID:16602821; (TS17, RNA in situ) PMID:18848646
- Cxcr4: (TS17, RNA in situ) PMID:10479460; (TS19, RNA in situ) PMID:16602821
- Eef1a1: (TS19, RNA in situ) PMID:16602821
- Htr2b: (TS19, RNA in situ) PMID:16602821; (TS13, immunohistochemistry) PMID:10978843
- Amigo1 (adhesion molecule with Ig like domain 1): (TS19, RNA in situ) PMID:16602821
- Gcm2: (TS19, RNA in situ) PMID:16602821
- Tubg1: (TS15, immunohistochemistry) PMID:28263766; (TS14, immunohistochemistry) PMID:28263766
- Zfp598: (TS17, RNA in situ) PMID:19026994
- Mecom: (TS17, immunohistochemistry) PMID:27568519; (TS19, immunohistochemistry) PMID:27568519; 2 more
- Rogdi (rogdi homolog): (TS19, RNA in situ) PMID:16602821
- Pttg1ip: (TS17, RNA in situ) PMID:12466854
- Sema4g: (TS17, RNA in situ) PMID:10495281
- Nefh: (TS19, immunohistochemistry) PMID:17971221
- Myb: (TS19, RNA in situ) PMID:16602821
- Ctsd: (TS19, RNA in situ) PMID:16602821
- Plxna1: (TS19, RNA in situ) PMID:16602821
- Klf10: (TS19, RNA in situ) PMID:16602821
- Cdk5r1: (TS19, RNA in situ) PMID:16602821
- Gldc: (TS19, RNA in situ) PMID:16602821
- U2af1 (U2 small nuclear ribonucleoprotein auxiliary factor (U2AF) 1): (TS17, RNA in situ) PMID:12466854
- Atxn7: (TS19, immunohistochemistry) PMID:12039035
- Tlr2: (TS19, RNA in situ) PMID:16602821
- Msi2: (TS19, RNA in situ) PMID:16602821; (TS17, immunohistochemistry) PMID:11588182
- Ehf: (TS19, RNA in situ) PMID:16602821
- Ulk1: (TS19, RNA in situ) PMID:16602821
- H2-Aa: (TS19, RNA in situ) PMID:16602821
- Rps5 (ribosomal protein S5): (TS17, RNA in situ) PMID:12466854
- P2rx4: (TS19, RNA in situ) PMID:16602821
- Cbfa2t3 (CBFA2/RUNX1 translocation partner 3): (TS19, RNA in situ) PMID:16602821; (TS17, RNA in situ) PMID:19618476
- Lrrtm3 (leucine rich repeat transmembrane neuronal 3): (TS18, RNA in situ) PMID:16860615
- Nkd2: (TS19, RNA in situ) PMID:16602821
- Csnk1d: (TS19, RNA in situ) PMID:16602821
- Plag1 (pleiomorphic adenoma gene 1): (TS17, RNA in situ) PMID:16193498; (TS15, RNA in situ) PMID:16193498
- Unc5cl: (TS19, RNA in situ) PMID:16602821
- Ptf1a (pancreas specific transcription factor, 1a): (TS19, RNA in situ) PMID:16602821; (TS17, immunohistochemistry) PMID:20004188; 1 more
- Wnt5b: (TS17, RNA in situ) PMID:9415428; (TS19, RNA in situ) PMID:16602821
- Nudt9: (TS19, RNA in situ) PMID:16602821
- Grk2: (TS19, RNA in situ) PMID:16602821
- Abhd5: (TS19, RNA in situ) PMID:16602821
- Nrarp: (TS19, RNA in situ) PMID:12798297; (TS19, RNA in situ) PMID:24146773; 3 more
- Cckbr: (TS19, RNA in situ) PMID:16602821
- Stat5a (signal transducer and activator of transcription 5A): (TS19, RNA in situ) PMID:16602821
- Scrn1: (TS19, RNA in situ) PMID:16602821
- Hip1r (huntingtin interacting protein 1 related): (TS17, RNA in situ) PMID:19026994
- Elf2: (TS19, RNA in situ) PMID:16602821
- Phox2a: (TS17, immunohistochemistry) PMID:36028316; (TS15, RNA in situ) PMID:8922421; 2 more
- Ikzf4: (TS19, RNA in situ) PMID:16602821
- Spock1 (sparc/osteonectin, cwcv and kazal-like domains proteoglycan 1): (TS16, RNA in situ) PMID:10640720
- Arl4c: (TS19, RNA in situ) PMID:16602821
- Ier5: (TS19, RNA in situ) PMID:16602821
- H1f10: (TS17, immunohistochemistry) PMID:28766996
- Tmprss3 (transmembrane protease, serine 3): (TS17, RNA in situ) PMID:12466854
- Aifm2: (TS19, RNA in situ) PMID:16602821
- Chrna6: (TS19, RNA in situ) PMID:16602821
- Fstl5: (TS17, RNA in situ) PMID:19026994; (TS19, RNA in situ) PMID:16602821
- Kirrel2: (TS17, RNA in situ) PMID:19887377; (TS17, RNA in situ) PMID:15927725; 1 more
- Ndst3: (TS19, RNA in situ) PMID:16602821
- Dguok: (TS19, RNA in situ) PMID:16602821
- Rab5b: (TS19, RNA in situ) PMID:16602821
- Acsbg1: (TS19, RNA in situ) PMID:16602821
- Cln6: (TS19, RNA in situ) PMID:16602821
- Mir652: (TS19, RNA in situ) PMID:16566924
- Esr1 (estrogen receptor 1 (alpha)): (TS19, RNA in situ) PMID:7592654
- Psmg1: (TS17, RNA in situ) PMID:12466854; (TS19, RNA in situ) PMID:16602821
- Rbm11 (RNA binding motif protein 11): (TS17, RNA in situ) PMID:12466854
- Adh1: (TS19, RT-PCR) PMID:11747070
- Dclk1 (doublecortin-like kinase 1): (TS18, immunohistochemistry) PMID:18231966; (TS18, immunohistochemistry) PMID:17313568; 2 more
- Kcnj9: (TS19, RNA in situ) PMID:16602821
- Hck: (TS19, immunohistochemistry); (TS17, immunohistochemistry)
- Six3: (TS19, RNA in situ) PMID:16602821
- Unc5a: (TS19, RNA in situ) PMID:12351186
- Pde9a: (TS17, RNA in situ) PMID:12466854
- Tub: (TS18, RNA in situ) PMID:9700199; (TS19, RNA in situ) PMID:9700199
- Kcnab3: (TS19, RNA in situ) PMID:16602821
- Enpp5: (TS19, RNA in situ) PMID:16602821
- Mrps6: (TS17, RNA in situ) PMID:12466854
- Ctbp2: (TS17, RNA in situ) PMID:10567582
- Srgap1: (TS19, RNA in situ) PMID:19137586
- Rest: (TS19, RNA in situ) PMID:16602821
- Ubn2: (TS19, RNA in situ) PMID:16602821
- Mbp: (TS19, RNA in situ) PMID:16602821
- Ano6: (TS19, RNA in situ) PMID:19059364
- Zfp704: (TS19, RNA in situ) PMID:16602821
- Tlx3: (TS19, RNA in situ) PMID:16602821
- Pde7b (phosphodiesterase 7B): (TS19, RNA in situ) PMID:16602821
- Or2y7: (TS19, RNA in situ) PMID:16602821
- Lingo1: (TS19, RNA in situ) PMID:16602821; (TS17, RNA in situ) PMID:18848646
- Ctdsp1: (TS19, RNA in situ) PMID:17403776
- Slc22a17: (TS19, RNA in situ) PMID:16602821
- Vat1l: (TS19, RNA in situ) PMID:16602821
- Hoxc6: (TS15, RNA in situ) PMID:24146773; (TS17, RNA in situ) PMID:24146773; 1 more
- Pcyt1a (phosphate cytidylyltransferase 1, choline, alpha isoform): (TS19, RNA in situ) PMID:16602821
- Tm4sf20: (TS19, RNA in situ) PMID:16602821
- Camk1g: (TS19, RNA in situ) PMID:16602821
- Lrrn1: (TS17, RNA in situ) PMID:18848646
- Olfm1 (olfactomedin 1): (TS19, RNA in situ) PMID:16602821
- Fam234b: (TS19, RNA in situ) PMID:16602821
- Trpv6: (TS19, RNA in situ) PMID:16602821
- Olig2: (TS14, immunohistochemistry) PMID:19433083; (TS15, immunohistochemistry) PMID:19433083; 22 more
- Nkain3: (TS19, RNA in situ) PMID:16602821

Structure: future spinal cord
Identifier: EMAPA:16092
Parent terms: part of neural ectoderm; part of central nervous system
Child terms with annotated genes: future spinal cord neural plate (157); neural tube (1201); caudal neuropore (21); tail future spinal cord (81); future spinal cord vascular element (5)
